Gene set: TG(20:2n6/20:1(11Z)/18:3(9Z,12Z,15Z))
Species: Homo sapiens
Database: Harmonizome dataset HMDB Metabolites of Enzymes
Link: http://www.hmdb.ca/metabolites/HMDB53413
Set type: metabolite
Association: protein-metabolite associations by manual literature curation
Measurement: association by literature curation

Genes (34):
- APOA1 (apolipoprotein A1)
- APOA4 (apolipoprotein A4)
- APOA5 (apolipoprotein A5)
- APOB (apolipoprotein B)
- APOC3 (apolipoprotein C3)
- APOE (apolipoprotein E)
- CD36 (CD36 molecule (CD36 blood group))
- CEL (carboxyl ester lipase)
- CES1 (carboxylesterase 1)
- CETP (cholesteryl ester transfer protein)
- CPT1A (carnitine palmitoyltransferase 1A)
- CPT1B (carnitine palmitoyltransferase 1B)
- CPT2 (carnitine palmitoyltransferase 2)
- DGAT1 (diacylglycerol O-acyltransferase 1)
- DGAT2 (diacylglycerol O-acyltransferase 2)
- LIPA (lipase A, lysosomal acid type)
- LIPC (lipase C, hepatic type)
- LIPE (lipase E, hormone sensitive type)
- LIPF (lipase F, gastric type)
- LIPG (lipase G, endothelial type)
- LPL (lipoprotein lipase)
- MGLL (monoglyceride lipase)
- MOGAT1 (monoacylglycerol O-acyltransferase 1)
- MOGAT2 (monoacylglycerol O-acyltransferase 2)
- MOGAT3 (monoacylglycerol O-acyltransferase 3)
- MTTP (microsomal triglyceride transfer protein)
- P4HB (prolyl 4-hydroxylase subunit beta)
- PLB1 (phospholipase B1)
- PNLIP (pancreatic lipase)
- PNLIPRP1 (pancreatic lipase related protein 1)
- PNLIPRP2 (pancreatic lipase related protein 2 (gene/pseudogene))
- PNPLA3 (patatin like domain 3, 1-acylglycerol-3-phosphate O-acyltransferase)
- PNPLA4 (patatin like domain 4, phospholipase and triacylglycerol lipase)
- SLC27A1 (solute carrier family 27 member 1)
